Disease: ADULT syndrome
Species: Xenopus tropicalis
Database: Alliance of Genome Resources disease annotations
Description: A syndrome that is characterized by light pigmentation with excessive freckling, sparse hair involving the scalp and axilla, lacrimal duct stenosis or atresia, onychodysplasia, hypodontia or early loss of permanent teeth, athelia or hypoplastic nipples, and breast hypoplasia, has material basis in heterozygous mutation in the TP63 gene on chromosome 3q28.
Identifier: DOID:0050601
Synonyms: acro-dermato-ungual-lacrimal-tooth syndrome; pigment anomaly ectrodactyly hypodontia; propping Zerres syndrome
Parent terms: is a tooth agenesis; is a autosomal dominant disease; is a pigmentation disease; is a lacrimal duct obstruction; is a ectodermal dysplasia; is a Malformed Nails; is a Congenital Limb Deformities
Evidence codes: IEA electronic annotation

Associated genes (1):
- tp63 (tumor protein p63): implicated via orthology, IEA based on TP63 (Hsa)
